Organism: Homo sapiens
Source: miEAA, miRPathDB Reactome mature

microRNAs (12):
- hsa-miR-1297
- hsa-miR-135b-5p
- hsa-miR-16-5p
- hsa-miR-3138
- hsa-miR-346
- hsa-miR-3977
- hsa-miR-410-3p
- hsa-miR-4272
- hsa-miR-4465
- hsa-miR-6505-5p
- hsa-miR-6510-5p
- hsa-miR-8068

microRNA set: truncated APC mutants destabilize the destruction complex
